# MHC class Ib protein binding, via antigen binding groove

Organism: Sus scrofa
Source: Gene Ontology annotations
Aspect: molecular function
Evidence codes: IEA electronic annotation

Binding to a major histocompatibility complex class Ib molecules via the antigen binding groove.

Genes annotated directly (1):
- KLRD1 (killer cell lectin like receptor D1): enables, IEA

Identifier: GO:0023030
Parent terms: is a MHC class Ib protein binding; part of MHC class Ib protein complex binding
